# fructose 6-phosphate metabolic process

Organism: Aspergillus nidulans FGSC A4
Source: Gene Ontology annotations
Aspect: biological process
Evidence codes: IBA biological aspect of ancestor; IEA electronic annotation

The chemical reactions and pathways involving fructose 6-phosphate, also known as F6P. The D-enantiomer is an important intermediate in glycolysis, gluconeogenesis, and fructose metabolism.

Genes annotated directly (1):
- ANIA_03223 (6-phosphofructo-1-kinase): involved in, IBA; IEA

Identifier: GO:0006002
Synonyms: fructose 6-phosphate metabolism
Parent terms: is a organophosphate metabolic process; is a carbohydrate derivative metabolic process
